Ino80 complex
Homo sapiens, Harmonizome dataset GO Cellular Component Annotations 2025

A multisubunit protein complex that contains the Ino80p ATPase; exhibits chromatin remodeling activity and 3' to 5' DNA helicase activity. (Gene Ontology, GO_0031011)

Link: http://amigo.geneontology.org/amigo/term/GO:0031011
Set type: cellular component
Association: gene-cellular component associations from curated gene annotations
Measurement: association by literature curation

Genes (16):
ACTL6A, ACTR5, ACTR8, INO80, INO80B, INO80C, INO80D, INO80E, MCRS1, NFRKB, RUVBL1, RUVBL2, TFPT, UCHL5, YY1, YY1AP1
